# Insulin Influence on Protein Synthesis

Organism: Homo sapiens
Source: Enrichr library Elsevier Pathway Collection
Set type: genes taking part in a curated pathway
Resource: http://www.transgene.ru/disease-pathways/

Genes (32):
AKT1, EIF2B5, EIF2S1, EIF2S2, EIF2S3, EIF4E, EIF4EBP1, FOXO1, GRB2, GSK3B, IDE, IGF1, INS, INSR, IRS1, IRS2, MAP2K1, MAP2K2, MAPK3, MTOR, MYC, PDPK1, PTEN, RAF1, RHEB,
RPS6, RPS6KB1, RPTOR, SHC1, SOS1, TSC1, TSC2
